# L-arginine catabolic process

Organism: Aspergillus nidulans FGSC A4
Source: Gene Ontology annotations
Aspect: biological process
Evidence codes: IBA biological aspect of ancestor; IEA electronic annotation; IMP mutant phenotype

The chemical reactions and pathways resulting in the breakdown of L-arginine.

Genes annotated directly (2):
- otaA: involved in, IBA; IEA
- ANIA_09090 (RNA-binding protein rrmA): acts upstream of or within, IMP PMID:17719249

Identifier: GO:0006527
Synonyms: arginine breakdown; arginine catabolism; arginine degradation
Parent terms: is a arginine metabolic process; is a amino acid catabolic process; is a proteinogenic amino acid catabolic process
